GO term: somitogenesis
Species: Danio rerio
Database: Gene Ontology annotations
Description: The formation of mesodermal clusters that are arranged segmentally along the anterior posterior axis of an embryo.
Identifier: GO:0001756
Synonyms: formation of mesodermal clusters
Parent terms: is a anterior/posterior pattern specification; is a segmentation; is a anatomical structure formation involved in morphogenesis; part of chordate embryonic development; part of somite development
Child terms with annotated genes: somite specification (9); somite rostral/caudal axis specification (4); axis elongation involved in somitogenesis (3)
Aspect: biological process
Evidence codes: IBA biological aspect of ancestor; IEA electronic annotation; IEP expression pattern; IGI genetic interaction; IMP mutant phenotype; ISS sequence or structural similarity

Genes annotated directly (53):
- apc (APC regulator of WNT signaling pathway): involved in, IGI with ZFIN:ZDB-GENO-100719-1 PMID:19517013
- axin1 (axin 1): involved in, IGI with ZFIN:ZDB-GENO-100719-1 PMID:19517013
- bcl2l10 (BCL2 like 10): acts upstream of or within, IMP PMID:16282981
- ccdc80 (coiled-coil domain containing 80): acts upstream of or within, IMP PMID:25205658
- cdh2 (cadherin 2, type 1, N-cadherin (neuronal)): acts upstream of or within, IMP PMID:18045497
- cdx4 (caudal type homeobox 4): acts upstream of or within, IGI with ZFIN:ZDB-MRPHLNO-050509-3 PMID:15708563
- chd7 (chromodomain helicase DNA binding protein 7): acts upstream of or within, IMP PMID:21901784; IMP PMID:22363697
- chrd (chordin): acts upstream of or within, IGI with ZFIN:ZDB-GENO-130715-6 PMID:23246591; IMP PMID:23246591
- crim1 (cysteine rich transmembrane BMP regulator 1 (chordin-like)): acts upstream of or within, IMP PMID:16524703
- cyp26a1 (cytochrome P450 family 26 subfamily A member 1): acts upstream of or within, IMP PMID:17098223
- dlc (deltaC): acts upstream of or within, IGI with ZFIN:ZDB-GENO-070123-4, ZFIN:ZDB-MRPHLNO-050531-3, ZFIN:ZDB-MRPHLNO-050531-4 PMID:15766754; IGI with ZFIN:ZDB-MRPHLNO-050526-1, ZFIN:ZDB-MRPHLNO-050526-2, ZFIN:ZDB-MRPHLNO-050531-3, ZFIN:ZDB-MRPHLNO-050531-4 PMID:15766754; IMP PMID:15766754; IMP PMID:16125692; 8 more
- dld (deltaD): acts upstream of or within, IGI with ZFIN:ZDB-GENO-070123-2, ZFIN:ZDB-MRPHLNO-050531-3, ZFIN:ZDB-MRPHLNO-050531-4 PMID:15766754; IMP PMID:15766754; IGI with ZFIN:ZDB-GENO-070123-6, ZFIN:ZDB-GENO-980202-1125, ZFIN:ZDB-GENO-980202-808 PMID:15809039; IMP PMID:15809039; 5 more
- efna5b (ephrin A5b): acts upstream of or within, IMP PMID:10381569
- efnb2a (ephrin B2a): acts upstream of or within, IGI with ZFIN:ZDB-GENO-050713-2 PMID:15809040; IMP PMID:15809040; IGI with ZFIN:ZDB-GENO-100512-2, ZFIN:ZDB-MRPHLNO-050712-3 PMID:23192979; IGI with ZFIN:ZDB-GENO-100512-3, ZFIN:ZDB-MRPHLNO-050712-3 PMID:23192979
- epha3 (eph receptor A3): acts upstream of or within, IMP PMID:10381569
- ephb4b (eph receptor B4b): involved in, IMP PMID:9765210
- fgf8a (fibroblast growth factor 8a): acts upstream of or within, IGI with tdgf1 PMID:14651930
- fn1a (fibronectin 1a): acts upstream of or within, IGI with ZFIN:ZDB-GENO-050622-1, ZFIN:ZDB-MRPHLNO-050620-2 PMID:15809039; IGI with ZFIN:ZDB-MRPHLNO-050620-2, ZFIN:ZDB-MRPHLNO-050620-3 PMID:15809039; IMP PMID:15809039; IMP PMID:15809040
- foxc1a (forkhead box C1a): acts upstream of or within, IMP PMID:11562356; IMP PMID:25724646
- fxr1 (FMR1 autosomal homolog 1): acts upstream of or within, IMP PMID:20417602
- her7 (hairy and enhancer of split related-7): acts upstream of or within, IGI with her1 PMID:12117818; IGI with ZFIN:ZDB-GENO-070123-4, ZFIN:ZDB-MRPHLNO-050526-1, ZFIN:ZDB-MRPHLNO-050526-2 PMID:15766754; IGI with ZFIN:ZDB-MRPHLNO-050526-1, ZFIN:ZDB-MRPHLNO-050526-2, ZFIN:ZDB-MRPHLNO-050531-3, ZFIN:ZDB-MRPHLNO-050531-4 PMID:15766754; IMP PMID:15766754; 5 more
- kcnh1a (potassium voltage-gated channel subfamily H member 1a): acts upstream of or within, IMP PMID:22927438
- kcnh1b (potassium voltage-gated channel subfamily H member 1b): acts upstream of or within, IMP PMID:22927438
- kif22 (kinesin family member 22): acts upstream of or within, IMP PMID:22566537
- ldb3a (LIM domain binding 3a): acts upstream of or within, IMP PMID:16982050
- lef1 (lymphoid enhancer binding factor 1): acts upstream of or within, IMP PMID:19517013
- mapk14a (mitogen-activated protein kinase 14a): acts upstream of or within, IMP PMID:21159776
- mef2aa (myocyte enhancer factor 2aa): acts upstream of or within, IMP PMID:16942865
- mib1 (MIB E3 ubiquitin protein ligase 1): acts upstream of or within, IMP PMID:16225858; IMP PMID:17331493; IMP PMID:20637620; IMP PMID:9007237
- naa35 (N-alpha-acetyltransferase 35, NatC auxiliary subunit): acts upstream of or within, IMP PMID:16484612
- naa50 (N-alpha-acetyltransferase 50, NatE catalytic subunit): acts upstream of or within, IMP PMID:16484612
- neo1a (neogenin 1a): acts upstream of or within, IMP PMID:15081375
- nkd1 (NKD inhibitor of WNT signaling pathway 1): involved in, IEA
- notch1a (notch receptor 1a): acts upstream of or within, IGI with ZFIN:ZDB-GENO-070123-3, ZFIN:ZDB-MRPHLNO-050531-3, ZFIN:ZDB-MRPHLNO-050531-4 PMID:15766754; IMP PMID:15766754; IGI with ZFIN:ZDB-GENO-050209-19, ZFIN:ZDB-GENO-050622-1 PMID:15809039; IGI with ZFIN:ZDB-GENO-070123-6, ZFIN:ZDB-GENO-980202-1125, ZFIN:ZDB-GENO-980202-808 PMID:15809039; 6 more
- pdlim7 (PDZ and LIM domain 7): acts upstream of or within, IMP PMID:17937393
- ppp2r3a (protein phosphatase 2, regulatory subunit B'', alpha): involved in, IBA
- ptpn21 (protein tyrosine phosphatase non-receptor type 21): acts upstream of or within, IMP PMID:17893246
- pxna (paxillin a): acts upstream of or within, IEP PMID:12925747
- rap1b (RAP1B, member of RAS oncogene family): acts upstream of or within, IGI with ZFIN:ZDB-GENO-100512-2, ZFIN:ZDB-MRPHLNO-070519-3 PMID:23192979; IGI with ZFIN:ZDB-GENO-100512-3, ZFIN:ZDB-MRPHLNO-070519-3 PMID:23192979
- rapgef1a (Rap guanine nucleotide exchange factor (GEF) 1a): acts upstream of or within, IMP PMID:33834495
- rbm24a (RNA binding motif protein 24a): acts upstream of or within, IMP PMID:25170925
- rbm24b (RNA binding motif protein 24b): acts upstream of or within, IMP PMID:25170925
- ripply1 (ripply transcriptional repressor 1): acts upstream of or within, IGI with ZFIN:ZDB-MRPHLNO-050316-2, ZFIN:ZDB-MRPHLNO-060113-5 PMID:24284210
- ripply2 (ripply transcriptional repressor 2): involved in, ISS
- scube2 (signal peptide, CUB domain, EGF-like 2): acts upstream of or within, IMP PMID:16626681
- shha (sonic hedgehog signaling molecule a): acts upstream of or within, IGI with ZFIN:ZDB-GENO-070406-1, ZFIN:ZDB-MRPHLNO-080924-3 PMID:18326814; IMP PMID:9655820
- supt6h (SPT6 homolog, histone chaperone and transcription elongation factor): acts upstream of or within, IMP PMID:17570355
- tbx6 (T-box transcription factor 6): acts upstream of or within, IMP PMID:15921674; IMP PMID:16607654; IMP PMID:17849437; IMP PMID:22566537; 5 more | involved in, IBA
- tbxta (T-box transcription factor Ta): acts upstream of or within, IMP PMID:17717538 | involved in, IBA
- tdgf1 (teratocarcinoma-derived growth factor 1): acts upstream of or within, IGI with fgf8a PMID:14651930
- vangl2 (VANGL planar cell polarity protein 2): involved in, IGI with gpc4 PMID:10996075
- wnt8a (wingless-type MMTV integration site family, member 8a): acts upstream of or within, IGI with ZFIN:ZDB-MRPHLNO-050509-2 PMID:15708563; IGI with ZFIN:ZDB-MRPHLNO-041217-12 PMID:15772132
- zeb2a (zinc finger E-box binding homeobox 2a): acts upstream of or within, IGI with ZFIN:ZDB-MRPHLNO-080717-3, ZFIN:ZDB-MRPHLNO-080717-5 PMID:18351671; IGI with ZFIN:ZDB-MRPHLNO-080717-4, ZFIN:ZDB-MRPHLNO-080717-6 PMID:18351671; IMP PMID:18351671

Further genes annotated to more specific terms (7):
- prrc1 (proline-rich coiled-coil 1)
- bbs4 (Bardet-Biedl syndrome 4)
- chuk (component of inhibitor of nuclear factor kappa B kinase complex)
- foxh1 (forkhead box H1)
- sall1a (spalt-like transcription factor 1a)
- myhz1.1 (myosin, heavy polypeptide 1.1, skeletal muscle)
- ptprub (protein tyrosine phosphatase receptor type Ub)
